Organism: Bos taurus
Source: Gene Ontology annotations
Aspect: biological process
Evidence codes: IEA electronic annotation; ISS sequence or structural similarity

Genes annotated directly (5):
- CDH1 (cadherin 1): involved in, IEA
- FABP4 (fatty acid binding protein 4, adipocyte): involved in, ISS
- SLC13A2 (solute carrier family 13 member 2): involved in, IEA
- ADCY7 (adenylate cyclase 7): involved in, ISS
- SLC13A5 (solute carrier family 13 member 5): involved in, IEA

GO term: cellular response to lithium ion
Any process that results in a change in state or activity of a cell (in terms of movement, secretion, enzyme production, gene expression, etc.) as a result of a lithium (Li+) ion stimulus.
Identifier: GO:0071285
Parent terms: is a response to lithium ion; is a cellular response to metal ion
